protein autoubiquitination
Candida albicans SC5314, Gene Ontology annotations

The ubiquitination by a protein of one or more of its own amino acid residues, or residues on an identical protein. Ubiquitination occurs on the lysine residue by formation of an isopeptide crosslink.

Identifier: GO:0051865
Synonyms: protein auto-ubiquitination; protein auto-ubiquitinylation; protein autoubiquitinylation; protein self-ubiquitination; protein self-ubiquitinylation
Parent terms: is a protein ubiquitination
Aspect: biological process
Evidence codes: IBA biological aspect of ancestor; ISO sequence orthology

Genes annotated directly (2):
- CAALFM_C206120CA (putative polyadenylation protein): involved in, IBA
- PEX4 (E2 ubiquitin-protein ligase peroxin 4): acts upstream of or within, ISO PMID:16978390
